phosphofructokinase activity
Homo sapiens, Harmonizome dataset GO Molecular Function Annotations 2025

Catalysis of the transfer of a phosphate group, usually from ATP, to a fructose substrate molecule. (Gene Ontology, GO_0008443)

Link: http://amigo.geneontology.org/amigo/term/GO:0008443
Set type: molecular function
Association: gene-molecular function associations from curated gene annotations
Measurement: association by literature curation

Genes (7):
PFKM, PFKL, PFKFB1, PFKFB3, PFKP, PFKFB4, PFKFB2
